Transcription factor: Erf (Ets2 repressor factor) (part 1 of 2)
Species: Mus musculus
Database: TFLink, small- and large-scale evidence

Targets (6503):
1110004F10Rik, 1500011B03Rik, 1700056E22Rik, 1810010H24Rik, 1810024B03Rik, 2010109A12Rik, 2200002D01Rik, 2210016L21Rik, 2210418O10Rik, 2310009B15Rik, 2310022A10Rik, 2310057M21Rik, 2410002F23Rik, 2810021J22Rik, 2810408A11Rik, 4833439L19Rik, 4930503L19Rik, 4930519P11Rik, 4930524J08Rik, 4930558K02Rik, 4931422A03Rik, 4933408J17Rik, 4933424G06Rik, 5730596B20Rik, 6430550D23Rik,
9130213A22Rik, 9130230L23Rik, 9430015G10Rik, 9530068E07Rik, A130057D12Rik, A530084C06Rik, A630023A22Rik, A730071L15Rik, A830005F24Rik, AA474408, Aaas, Aacs, Aagab, Aak1, Aamp, Aar2, Aars1, Aars2, Aasdh, Aasdhppt, Aatf, Abca17, Abca2, Abca3, Abca4,
Abcb1b, Abcb6, Abcb7, Abcb8, Abcc1, Abcc10, Abcc4, Abcc5, Abcd1, Abcd4, Abce1, Abcf1, Abcf2, Abhd10, Abhd13, Abhd14a, Abhd14b, Abhd16a, Abhd17a, Abhd17b, Abhd17c, Abhd18, Abhd4, Abhd5, Abhd6,
Abhd8, Abi2, Abitram, Abl1, Abl2, Ablim1, Abr, Abracl, Abraxas1, Abtb3, Acaa1a, Acaa2, Acad10, Acad11, Acad9, Acadl, Acads, Acadsb, Acbd3, Acbd4, Acbd5, Acbd6, Accs, Acer3, Acot7,
Acot8, Acox1, Acox2, Acox3, Acp2, Acp3, Acp6, Acsbg1, Acsf3, Acsl1, Acsl3, Actb, Actg1, Actl6a, Actn4, Actr1a, Actr1b, Actr2, Actr3, Actr6, Actr8, Acvr1b, Acvr2a, Acy3, Acyp1,
Acyp2, Adam10, Adam17, Adam28, Adamtsl3, Adamtsl4, Adar, Adck1, Adck2, Adck5, Adcy7, Adgra3, Adgrb3, Adgre5, Adgrl1, Adgrl2, Adh5, Adh7, Adipor1, Adipor2, Adnp, Adnp2, Adprh, Adprm, Adprs,
Adrm1, Adsl, Adss2, Aebp2, Afap1, Afdn, Aff1, Aff4, Afg1l, Afg2a, Afg3l1, Afg3l2, Afmid, Agap1, Agfg1, Aggf1, Agk, Agl, Ago1, Ago2, Ago3, Agpat1, Agpat2, Agpat3, Agrn,
Agtpbp1, Agtrap, Ahcyl1, Ahdc1, Ahi1, Ahsa1, Ahsa2, AI987944, Aida, Aifm2, Aig1, Aimp1, Ak3, Ak4, Ak6, Akain1, Akap11, Akap13, Akap7, Akap9, Akirin1, Aknad1, Akr1b8, Akt1, Akt1s1,
Akt3, Alas1, Aldh18a1, Aldh3a1, Aldh3a2, Aldh3b1, Aldh3b2, Aldh5a1, Aldh7a1, Aldoa, Alg10, Alg11, Alg12, Alg13, Alg3, Alg5, Alg8, Alg9, Alkbh1, Alkbh2, Alkbh3, Alkbh4, Alkbh8, Aloxe3, Als2,
Alyref, Alyref2, Amacr, Ambra1, Amd1, Amdhd1, Amdhd2, Ammecr1l, Amn1, Amotl1, Amz1, Amz2, Anapc1, Anapc10, Anapc11, Anapc13, Anapc15, Anapc2, Anapc4, Anapc5, Anapc7, Ang, Angel1, Angptl2, Angptl4,
Ank, Ank1, Ankhd1, Ankib1, Ankk1, Ankle2, Ankmy2, Ankra2, Ankrd13a, Ankrd13c, Ankrd16, Ankrd17, Ankrd22, Ankrd24, Ankrd35, Ankrd40, Ankrd42, Ankrd44, Ankrd46, Ankrd50, Ankrd52, Ankrd65, Ankrd9, Anks3, Anln,
Ano10, Ano6, Anp32a, Anp32b, Anp32e, Antkmt, Antxr2, Anxa1, Anxa4, Anxa7, Anxa8, Aox1, Aox4, Ap1ar, Ap1b1, Ap1g1, Ap1m1, Ap1m2, Ap1s1, Ap1s2, Ap2a2, Ap2b1, Ap2s1, Ap3b1, Ap3s2,
Ap4b1, Ap4e1, Ap4m1, Ap5b1, Ap5m1, Ap5z1, Apaf1, Apba1, Apba3, Apbb2, Apbb3, Apc, Apeh, Aplf, Aplp2, Apmap, Apobec1, Apobec3, Apol7a, Apon, Apoo, App, Appl2, Aprt, Aqp3,
Aqp9, Aqr, Ar, Arap1, Arap2, Arcn1, Areg, Arel1, Arf1, Arf4, Arf6, Arfgap1, Arfgap2, Arfgef1, Arfgef2, Arfip1, Arfip2, Arfrp1, Arhgap1, Arhgap10, Arhgap11a, Arhgap18, Arhgap21, Arhgap22, Arhgap27,
Arhgap32, Arhgap39, Arhgap40, Arhgap42, Arhgap45, Arhgdia, Arhgef1, Arhgef10l, Arhgef11, Arhgef12, Arhgef16, Arhgef18, Arhgef19, Arhgef37, Arhgef7, Arid1a, Arid1b, Arid2, Arid3b, Arid4a, Arid4b, Arid5a, Arih1, Arih2, Ark2n,
Arl14ep, Arl15, Arl16, Arl2bp, Arl4a, Arl5a, Arl6ip4, Arl6ip6, Arl8b, Armc1, Armc10, Armc6, Armc7, Armc8, Armc9, Armcx5, Armh3, Arpc1a, Arpc2, Arpc3, Arpc4, Arpc5, Arpc5l, Arpp19, Arrdc1,
Arrdc3, Arrdc4, Arv1, Arvcf, Asah1, Asap1, Asb13, Asb15, Asb3, Asb6, Asb7, Ascc3, Ascl4, Asf1a, Asf1b, Ash1l, Asl, Asnsd1, Asph, Asphd1, Aspscr1, Atad1, Atad2, Atad2b, Atad3a,
Atad5, Atat1, Atf1, Atf5, Atf6, Atf7ip, Atg10, Atg101, Atg13, Atg14, Atg16l1, Atg2a, Atg2b, Atg3, Atg4b, Atg4c, Atg5, Atg7, Atg9b, Atic, Atl1, Atl2, Atmin, Atn1, Atosa,
Atosb, Atox1, Atp10a, Atp10b, Atp11a, Atp11b, Atp13a1, Atp1b3, Atp2a2, Atp2b1, Atp2b4, Atp2c1, Atp5f1a, Atp5f1c, Atp5f1d, Atp5f1e, Atp5mc2, Atp5mc3, Atp5me, Atp5mf, Atp5mj, Atp5mk, Atp5pb, Atp5pd, Atp5pf,
Atp6v0a2, Atp6v0d1, Atp6v0e, Atp6v1a, Atp6v1d, Atp6v1g2, Atp6v1h, Atp7a, Atp7b, Atp8b1, Atp8b5, Atp9a, Atp9b, Atpaf1, Atpaf2, Atpsckmt, Atr, Atraid, Atrn, Atrnl1, Atrx, Atxn10, Atxn1l, Atxn2, Atxn2l,
Atxn3, Atxn7l1, Atxn7l2, Atxn7l3b, AU018091, AU040320, Auh, Aunip, Aup1, Aurka, Aurkaip1, Auts2, Aven, Avl9, Axdnd1, Axin1, Axin2, Axl, Azgp1, Azi2, Azin1, B2m, B3gat3, B3glct, B430305J03Rik,
B4galt1, B4galt5, B4galt7, B4gat1, B930094E09Rik, B9d1, B9d2, Baalc, Babam2, Bace1, Bace2, Bad, Bag1, Bag5, Bag6, Bahcc1, Bahd1, Baiap2, Bak1, Banf1, Banp, Bap1, Barhl1, Bax, Baz1a,
Baz1b, Baz2a, Baz2b, Bbip1, Bbs10, Bbs4, Bbs5, Bbs9, BC016579, BC024978, BC025920, BC029722, BC049762, Bcap29, Bcap31, Bcar3, Bcas2, Bcdin3d, Bckdha, Bcl10, Bcl2, Bcl2l1, Bcl2l11, Bcl2l12, Bcl2l13,
Bcl2l2, Bcl3, Bcl6, Bcl7a, Bcl7c, Bcl9, Bclaf1, Bclaf3, Bcor, Bcorl1, Bdp1, Becn1, Bend3, Bet1l, Bfsp2, Bhlhe40, Bhlhe41, Bicd2, Bicdl1, Bicdl2, Bin1, Bin2, Bin3, Birc2, Birc6,
Bivm, Blcap, Blmh, Blnk, Bloc1s1, Bloc1s2, Bloc1s4, Bloc1s5, Bloc1s6, Bltp3a, Blzf1, Bmf, Bmi1, Bmp2k, Bmp7, Bmp8a, Bmpr1a, Bms1, Bmyc, Bnc2, Bnip2, Bod1l, Bola2, Bola3, Bop1,
Bora, Borcs7, Borcs8, Bpgm, Bpnt2, Bptf, Braf, Brap, Brca2, Brd1, Brd10, Brd2, Brd3, Brd4, Brd7, Brd8, Brd9, Brf1, Brf2, Brix1, Brme1, Brms1, Brox, Brpf3, Brwd1,
Bsg, Bspry, Bst1, Bst2, Btaf1, Btbd1, Btbd2, Btbd3, Btbd6, Btbd8, Btbd9, Btc, Btf3l4, Btg1, Btg2, Bud13, Bud31, Bysl, Bzw1, Bzw2, C130073F10Rik, C1qbp, C1qtnf1, C2, C2cd2l,
C8g, Ca13, Ca2, Ca7, Caap1, Cab39, Cabin1, Cacfd1, Cacna1g, Cacnb3, Cacng2, Cacybp, Cad, Cage1, Calcoco1, Cald1, Calhm5, Calm1, Calm2, Calm3, Calr3, Camk2b, Camk2g, Camkk1, Camkmt,
Camsap1, Camsap2, Camta1, Cand1, Cant1, Cap1, Capn1, Capn10, Capn15, Capn3, Capn5, Capn7, Caprin2, Capza1, Capza2, Capzb, Card19, Carinh, Carmil1, Cars1, Cars2, Casc3, Casd1, Cask, Casp2,
Casp3, Casp4, Casp6, Casp7, Casp8, Casq2, Cast, Castor2, Casz1, Catsper2, Catsperg1, Cav1, Cav2, Cbarp, Cbfa2t2, Cbfa2t3, Cbfb, Cbl, Cblc, Cbll1, Cbr2, Cbr4, Cbx1, Cbx4, Cbx7,
Cbx8, Cby1, Cc2d1a, Cc2d1b, Ccar2, Ccbe1, Ccdc107, Ccdc110, Ccdc116, Ccdc117, Ccdc12, Ccdc120, Ccdc122, Ccdc124, Ccdc126, Ccdc136, Ccdc137, Ccdc14, Ccdc149, Ccdc15, Ccdc157, Ccdc163, Ccdc17, Ccdc174, Ccdc181,
Ccdc186, Ccdc25, Ccdc3, Ccdc34, Ccdc38, Ccdc43, Ccdc47, Ccdc50, Ccdc57, Ccdc59, Ccdc6, Ccdc62, Ccdc71, Ccdc73, Ccdc74a, Ccdc77, Ccdc83, Ccdc86, Ccdc87, Ccdc88a, Ccdc9, Ccdc91, Ccdc92, Ccdc93, Ccdc97,
Ccin, Ccl20, Ccl25, Ccm2, Ccn1, Ccn2, Ccna2, Ccnb1, Ccnc, Ccnd3, Ccndbp1, Ccne1, Ccne2, Ccng2, Ccnh, Ccni, Ccnj, Ccnk, Ccnl1, Ccnq, Ccnt1, Ccnt2, Ccny, Ccpg1, Ccr5,
Ccs, Ccser1, Cct2, Cct3, Cct4, Cct5, Cct8, Ccz1, Cd24a, Cd274, Cd276, Cd2ap, Cd2bp2, Cd38, Cd44, Cd47, Cd55, Cd68, Cd81, Cda, Cdadc1, Cdc123, Cdc14a, Cdc14b, Cdc16,
Cdc25a, Cdc27, Cdc34, Cdc37, Cdc37l1, Cdc40, Cdc42, Cdc42ep1, Cdc42ep3, Cdc42ep4, Cdc50a, Cdc50b, Cdc6, Cdc73, Cdca2, Cdca4, Cdca5, Cdca7l, Cdcp1, Cdh1, Cdipt, Cdiptos, Cdk1, Cdk10, Cdk11b,
Cdk12, Cdk13, Cdk16, Cdk17, Cdk2ap1, Cdk4, Cdk5, Cdk5r1, Cdk5rap1, Cdk5rap2, Cdk5rap3, Cdk6, Cdk7, Cdk9, Cdkl3, Cdkn1a, Cdkn2aip, Cdt1, Cdv3, Cdyl, Cebpa, Cebpz, Cebpzos, Cecr2, Celf1,
Celsr1, Celsr2, Cenpa, Cenpb, Cenpf, Cenph, Cenpk, Cenpl, Cenpo, Cenpp, Cenpq, Cenps, Cenpt, Cenpu, Cenpv, Cenpw, Cep104, Cep126, Cep128, Cep152, Cep162, Cep164, Cep192, Cep250, Cep295,
Cep350, Cep41, Cep44, Cep57, Cep63, Cep76, Cep78, Cep95, Cerk, Cers2, Cers3, Ces2e, Ces2f, Ces2g, Cetn4, Cfap119, Cfap126, Cfap184, Cfap20, Cfap410, Cfap53, Cfap54, Cfap57, Cfap61, Cfap77,
Cfap97, Cfl1, Cflar, Cggbp1, Cgnl1, Cgref1, Cgrrf1, Chac1, Chaf1b, Chchd1, Chchd2, Chchd3, Chchd4, Chchd6, Chd1, Chd1l, Chd2, Chd4, Chd8, Chd9, Chdh, Chek1, Chek2, Chfr, Chic2,
Chid1, Chka, Chmp1a, Chmp2a, Chmp3, Chmp4b, Chmp4c, Chmp5, Chmp6, Chmp7, Chn2, Chordc1, Chp1, Chpf, Chpt1, Chrac1, Chst12, Chst14, Chtop, Chuk, Ciao1, Ciao2b, Ciao3, Ciapin1, Ciart,
Cib1, Cib2, Cibar1, Cic, Cilk1, Cinp, Cip2a, Cipc, Cirbp, Cirsr, Cisd2, Cish, Ciz1, Ckap4, Ckap5, Cks2, Clasp1, Clasrp, Clba1, Clcc1, Clcn2, Clcn3, Clcn4, Clcn7, Cldn12,
Cldn4, Clec12a, Clec2d, Clec2h, Clhc1, Clic1, Clip2, Clk2, Clk4, Cln6, Cln8, Clns1a, Clock, Clp1, Clptm1l, Clta, Cltb, Cltc, Clu, Cluh, Cmas, Cmbl, Cmpk1, Cmss1, Cmtr1,
Cmtr2, Cnbd2, Cndp2, Cnih4, Cnksr1, Cnn3, Cnnm3, Cnot1, Cnot10, Cnot11, Cnot2, Cnot4, Cnot6l, Cnot7, Cnot8, Cnppd1, Cnpy1, Cnpy2, Cnpy3, Cnpy4, Cntd1, Cntfr, Cntnap1, Cntrl, Cntrob,
Coa3, Coa4, Coa5, Coa6, Coa7, Coa8, Cobll1, Cog2, Cog3, Cog4, Cog5, Cog7, Cog8, Coil, Col12a1, Col15a1, Col16a1, Col26a1, Col4a2, Col4a5, Colgalt1, Commd1, Commd1b, Commd2, Commd3,
Commd4, Commd5, Commd6, Commd7, Commd9, Comt, Cop1, Copa, Copb1, Cope, Copg2, Cops3, Cops6, Cops7a, Cops7b, Cops8, Cops9, Copz1, Coq2, Coq4, Coq5, Coq8b, Coq9, Coro1c, Cotl1,
Cox10, Cox11, Cox14, Cox15, Cox16, Cox17, Cox18, Cox19, Cox4i1, Cox5a, Cox5b, Cox5b-ps, Cox6a1, Cox6b1, Cox7a1, Cox7a2, Cox7c, Cox8a, Coxfa4, Cp, Cpd, Cpe, Cpeb2, Cpeb3, Cped1,
Cplane1, Cplx3, Cpm, Cpne1, Cpne5, Cpsf1, Cpsf2, Cpsf3, Cpsf4, Cpsf4l, Cpsf6, Cpt2, Cr1l, Cradd, Crat, Crbn, Creb3, Creb5, Crebl2, Crebzf, Creld2, Crem, Crip2, Cript, Crk,
Crlf2, Crls1, Crnkl1, Crnn, Crtc1, Crtc2, Crtc3, Cry1, Crybg1, Crybg2, Crygf, Crygn, Cryz, Csde1, Csf1, Csf2, Csgalnact2, Csk, Csnk1a1, Csnk1d, Csnk1g1, Csnk1g2, Csnk1g3, Csnk2a1, Csnk2a2,
Csnk2b, Cspg4b, Cspp1, Csrp1, Csrp2, Cst3, Cstf2t, Ctbp1, Ctbp2, Ctbs, Ctdnep1, Ctdsp1, Ctdsp2, Ctdspl, Ctla2a, Ctla2b, Ctnna3, Ctnnb1, Ctnnbl1, Ctnnd1, Ctps1, Ctps2, Ctsh, Cttn, Ctu1,
Ctu2, Ctxnd1, Cuedc1, Cuedc2, Cul1, Cul2, Cul3, Cul4a, Cul5, Cutal, Cutc, Cux1, Cwc15, Cwc22, Cwc25, Cwf19l1, Cwf19l2, Cxcl16, Cxxc1, Cyb561, Cyb561a3, Cyb561d1, Cyb5a, Cyb5b, Cyb5d1,
Cyb5d2, Cyb5r1, Cyb5r4, Cyb5rl, Cyc1, Cyfip1, Cyp21a1, Cyp39a1, Cyp4f13, Cyp51, Cyren, Cyrib, Cystm1, Cyth1, Cyth2, Cyth3, D16Ertd472e, D17H6S53E, D2hgdh, D3Ertd751e, D5Ertd579e, D8Ertd738e, D930048N14Rik, Daam1, Dab2,
Dab2ip, Dad1, Dag1, Daglb, Dalrd3, Dap3, Dapk1, Dapk2, Dars2, Daxx, Dazap1, Dbnl, Dbr1, Dbt, Dcaf10, Dcaf11, Dcaf12, Dcaf13, Dcaf5, Dcaf6, Dcaf7, Dcakd, Dclre1b, Dcp1a, Dcp1b,
Dcph1, Dcps, Dcst1, Dctd, Dctn1, Dctn3, Dctn5, Dcun1d1, Dcun1d3, Dcun1d5, Ddb1, Ddb2, Ddhd1, Ddhd2, Ddi2, Ddias, Ddost, Ddr1, Ddrgk1, Ddx1, Ddx10, Ddx17, Ddx18, Ddx19a, Ddx19b,
Ddx20, Ddx21, Ddx24, Ddx25, Ddx27, Ddx31, Ddx39b, Ddx41, Ddx42, Ddx46, Ddx47, Ddx49, Ddx50, Ddx51, Ddx52, Ddx54, Ddx55, Ddx56, Ddx59, Dedd, Def6, Def8, Defb1, Defb14, Degs1,
Dek, Dele1, Dennd11, Dennd1a, Dennd1b, Dennd2c, Dennd2d, Dennd5a, Dennd5b, Dennd6a, Denr, Depdc1b, Depdc7, Depp1, Deptor, Derl2, Desi2, Det1, Dffb, Dgat1, Dgcr6, Dgcr8, Dgkd, Dgke, Dgkz,
Dglucy, Dguok, Dhodh, Dhps, Dhrs1, Dhrs11, Dhrs13, Dhrs3, Dhrs7, Dhrs7b, Dhrs9, Dhx15, Dhx16, Dhx30, Dhx32, Dhx33, Dhx34, Dhx36, Dhx37, Dhx38, Dhx40, Dhx8, Diablo, Diaph1, Diaph2,
Dicer1, Dido1, Dip2b, Dipk2a, Diras2, Dis3l, Dis3l2, Disp3, Dlat, Dlg1, Dlg3, Dlg5, Dlgap4, Dlgap5, Dll1, Dll3, Dlst, Dlx4, Dmac1, Dmac2l, Dmap1, Dmbt1, Dmkn, Dmtf1, Dmwd,
Dmxl1, Dmxl2, Dna2, Dnaaf10, Dnaaf19, Dnah1, Dnah8, Dnai1, Dnai4, Dnaja1, Dnaja2, Dnajb1, Dnajb11, Dnajb12, Dnajb14, Dnajb4, Dnajb5, Dnajb6, Dnajb9, Dnajc1, Dnajc10, Dnajc11, Dnajc13, Dnajc14, Dnajc17,
Dnajc18, Dnajc19, Dnajc2, Dnajc24, Dnajc25, Dnajc5, Dnajc7, Dnal4, Dnali1, Dnase1l1, Dnhd1, Dnlz, Dnm1, Dnm2, Dnm3, Dnmt1, Dnmt3b, Dnttip1, Dnttip2, Dock1, Dock11, Dock4, Dock8, Dock9, Dohh,
Dok1, Dok2, Dop1a, Dot1l, Dpcd, Dph1, Dph2, Dph3, Dph5, Dph6, Dph7, Dpm1, Dpm2, Dpm3, Dpp8, Dpp9, Dpy19l1, Dpy19l3, Dpy19l4, Dpy30, Dqx1, Dr1, Dram1, Drap1, Drc8,
Drg2, Dscc1, Dsg2, Dsg3, Dsn1, Dst, Dstn, Dstyk, Dtd1, Dtd2, Dtl, Dtnb, Dtwd1, Dtx2, Dtx3l, Dtymk, Duox2, Duoxa1, Duoxa2, Dus1l, Dus2, Dus3l, Dus4l, Dusp1, Dusp10,
Dusp11, Dusp12, Dusp13, Dusp19, Dusp2, Dusp22, Dusp4, Dusp6, Dusp7, Dut, Dvl2, Dvl3, Dxo, Dync1i2, Dync1li2, Dync2h1, Dync2li1, Dynll2, Dyrk1a, Dyrk2, Dzank1, Dzip3, E030030I06Rik, E130116L18Rik, E2f1,
E2f3, E2f4, E2f5, E4f1, Eaf1, Eaf2, Eapp, Ears2, Ebna1bp2, Ebpl, Ecd, Ece2, Ech1, Echdc1, Echdc3, Echs1, Eci1, Eci2, Ect2, Edc3, Edc4, Edem1, Edem2, Edf1, Edn1,
Edrf1, Eea1, Eed, Eef1a1, Eef1akmt2, Eef1akmt3, Eef1akmt4, Eef1b2, Eef1d, Eef2k, Eef2kmt, Eefsec, Eeig1, Eeig2, Efcab14, Efcab7, Efemp2, Efhd2, Efl1, Efna1, Efna5, Efnb1, Efnb2, Efr3a, Eftud2,
Egln1, Egln3, Egr1, Ehd1, Ehf, Ehmt1, Ehmt2, Ei24, Eif1, Eif1a, Eif1ad, Eif1ad14, Eif1b, Eif2ak1, Eif2ak2, Eif2ak4, Eif2b1, Eif2b2, Eif2b3, Eif2b4, Eif2b5, Eif2d, Eif2s1, Eif2s2, Eif2s3x,
Eif3a, Eif3d, Eif3e, Eif3f, Eif3g, Eif3h, Eif3i, Eif3j1, Eif3k, Eif3l, Eif3m, Eif4a1, Eif4a2, Eif4a3, Eif4e, Eif4e2, Eif4ebp2, Eif4enif1, Eif4g1, Eif4g2, Eif4h, Eif5, Eif5a, Eif5b, Eif6,
Elac1, Elac2, Elf1, Elf2, Elf3, Elf4, Elk4, Elmo1, Elmod3, Elob, Eloc, Elof1, Elovl6, Elp1, Elp2, Elp5, Elp6, Emc1, Emc10, Emc3, Emc4, Emc7, Emc8, Emd, Eme1,
Eme2, Emg1, Eml1, Eml3, Eml4, Eml6, Emp1, Emp2, Emp3, Enah, Enc1, Endov, Engase, Enkur, Eno1, Enoph1, Enox2, Enpp1, Enpp4, Entpd7, Entr1, Eogt, Ep400, Epb41l1, Epb41l4b,
Epb41l5, Epc1, Epcam, Epgn, Epha1, Epha2, Ephb3, Epm2a, Epm2aip1, Epn1, Epn3, Epo, Eps15, Eps8, Eps8l1, Eral1, Erbb2, Ercc1, Ercc3, Ercc4, Ercc5, Erfe, Ergic1, Ergic2, Ergic3,
Erh, Eri1, Eri2, Erlec1, Erlin1, Erlin2, Ern1, Ero1a, Erp44, Errfi1, Esco1, Esf1, Esrp2, Ess2, Esyt1, Esyt2, Etf1, Etfa, Etfb, Etfbkmt, Etl4, Ets1, Ets2, Etv1, Etv3,
Etv4, Etv6, Eva1b, Evi5, Evl, Ewsr1, Exd1, Exd2, Exo1, Exoc1, Exoc2, Exoc3, Exoc5, Exoc6b, Exoc7, Exosc1, Exosc10, Exosc2, Exosc3, Exosc4, Exosc5, Exosc7, Exosc8, Exosc9, Ext1,
Ext2, Extl3, Eya1, Eya2, Eya3, Ezh1, Ezr, F2rl1, F8, F8a, Faah, Faap20, Fadd, Faf1, Faf2, Fahd2a, Fam107a, Fam107b, Fam110a, Fam110c, Fam114a2, Fam120a, Fam120b, Fam120c, Fam124b,
Fam133b, Fam135a, Fam149b, Fam162a, Fam167a, Fam168a, Fam168b, Fam171a1, Fam171a2, Fam174a, Fam193a, Fam204a, Fam20a, Fam20c, Fam219b, Fam220a, Fam222a, Fam227a, Fam227b, Fam241a, Fam241b, Fam32a, Fam3c, Fam43a, Fam50b,
Fam53b, Fam76a, Fam8a1, Fam90a1b, Fam91a1, Fam98b, Fam98c, Fan1, Fancc, Fancd2, Fancd2os, Fancf, Fanci, Fank1, Farsa, Farsb, Fasn, Fastk, Fastkd1, Fastkd2, Fastkd3, Fastkd5, Fat1, Fau, Fbf1,
Fbh1, Fbl, Fblim1, Fbp2, Fbrsl1, Fbxl12, Fbxl13, Fbxl14, Fbxl17, Fbxl18, Fbxl21, Fbxl3, Fbxl4, Fbxl5, Fbxl8, Fbxl9, Fbxo11, Fbxo22, Fbxo24, Fbxo3, Fbxo31, Fbxo32, Fbxo33, Fbxo34, Fbxo36,
Fbxo38, Fbxo42, Fbxo45, Fbxo46, Fbxo47, Fbxo7, Fbxo8, Fbxo9, Fbxw11, Fbxw2, Fbxw4, Fbxw5, Fbxw7, Fbxw8, Fcf1, Fchsd2, Fcrl1, Fdx2, Fdxr, Fech, Fem1b, Fen1, Fermt1, Fermt2, Ferry3,
Fgd4, Fgd6, Fgfbp1, Fgfr1op2, Fgfr2, Fgfrl1, Fh1, Fhad1, Fhdc1, Fhip2a, Fhip2b, Fhit, Fhl2, Fibp, Fignl1, Fip1l1, Fis1, Fitm2, Fiz1, Fkbp1a, Fkbp4, Fkbp5, Fktn, Flad1, Flii,
Flot1, Flot2, Flrt3, Flt3l, Flvcr1, Flywch1, Fmc1, Fmnl2, Fmr1, Fnbp1, Fnbp1l, Fndc3a, Fndc3b, Fndc7, Fnip2, Fnta, Fntb, Fosb, Foxa1, Foxa3, Foxc1, Foxj3, Foxk2, Foxm1, Foxn1,
Foxn2, Foxo3, Foxo6, Foxp1, Foxp4, Foxq1, Foxred1, Fpgs, Fpgt, Fra10ac1, Frat1, Frat2, Frg1, Frg2f1, Frk, Frmd4b, Frmd6, Frs2, Frs3, Fryl, Fscn1, Fscn3, Fto, Ftsj3, Fubp3,
Fuca2, Fundc2, Furin, Fus, Fut1, Fut10, Fv1, Fxn, Fxr1, Fyco1, Fyttd1, Fzd1, Fzd4, Fzd6, Fzd7, Fzr1, G2e3, G3bp1, G430095P16Rik, G6pc3, Gabarapl2, Gabpa, Gabpb1, Gabpb2, Gadd45a,
Gadd45b, Gadd45g, Gadd45gip1, Gak, Gale, Galnt1, Galnt10, Galnt2, Galnt3, Gan, Ganab, Ganc, Gapdh, Gar1, Garin1b, Garin5a, Garre1, Gars1, Gart, Gas2, Gas2l1, Gask1b, Gatad2a, Gatad2b, Gatb,
Gatc, Gba1, Gba2, Gbe1, Gbp5, Gbp9, Gcc2, Gcdh, Gcfc2, Gchfr, Gclm, Gcn1, Gcnt1, Gcnt2, Gda, Gdap2, Gde1, Gdf9, Gdi1, Gdpgp1, Gemin6, Gemin7, Gen1, Get1, Get3,
Get4, Gfer, Gfm1, Gfm2, Gfod1, Gfpt1, Gfus, Gga1, Gga3, Ggact, Ggcx, Ggnbp1, Ggnbp2, Ggt5, Ggta1, Ghdc, Ghitm, Gid8, Gigyf2, Gin1, Ginm1, Gins3, Gins4, Gipc1, Git1,
Git2, Gjb3, Gjb4, Gjc1, Gk5, Gkap1, Gla, Glb1l, Glcci1, Glce, Gle1, Glg1, Gli3, Glipr1, Glis3, Glmn, Glra1, Glrp1, Glrx2, Glrx3, Glrx5, Gls, Gls2, Glt8d1, Gltp,
Glud1, Gm10306, Gm10549, Gm10644, Gm10762, Gm10778, Gm10941, Gm11042, Gm11146, Gm11175, Gm12258, Gm14137, Gm14325, Gm14401, Gm15557, Gm16253, Gm17332, Gm17655, Gm20390, Gm20422, Gm20431, Gm20458, Gm20479, Gm20503, Gm20517,
Gm20521, Gm20695, Gm20708, Gm20715, Gm21981, Gm21985, Gm26938, Gm26965, Gm27021, Gm27029, Gm28036, Gm28041, Gm28042, Gm28051, Gm28557, Gm28778, Gm29427, Gm2a, Gm3468, Gm3625, Gm37240, Gm37988, Gm42688, Gm42791, Gm42957,
Gm43517, Gm4861, Gm49342, Gm49486, Gm5148, Gm527, Gm5444, Gm5447, Gm5468, Gm5475, Gm5617, Gm6020, Gm6658, Gm8206, Gm826, Gm9922, Gm9925, Gm9958, Gmcl1, Gmds, Gmeb1, Gmeb2, Gmfb, Gmip, Gmpr,
Gmpr2, Gna12, Gna13, Gna15, Gnai3, Gnas, Gnb1l, Gnb2, Gne, Gng10, Gng5, Gng7, Gnl1, Gnl2, Gnl3, Gnpat, Gnpda2, Gnpnat1, Gnptab, Gnptg, Golga3, Golga5, Golga7, Golim4, Golm1,
Golm2, Golph3, Golt1b, Gon7, Gorab, Gorasp1, Gorasp2, Gosr1, Gosr2, Got1, Got2, Gpalpp1, Gpam, Gpank1, Gpat3, Gpatch1, Gpatch11, Gpatch2, Gpatch2l, Gpatch4, Gpatch8, Gpbp1, Gpbp1l1, Gpc1, Gpc4,
Gpi1, Gpld1, Gpn2, Gpr107, Gpr108, Gpr137, Gpr155, Gpr160, Gpr180, Gpr19, Gpr39, Gpr63, Gpr68, Gpr87, Gprasp1, Gprc5a, Gps1, Gps2, Gpsm1, Gpt2, Gpx1, Gpx8, Gramd1a, Gramd1c, Gramd2a,
Gramd2b, Gramd4, Grb14, Grcc10, Greb1l, Grhl2, Grip1, Gripap1, Grk2, Grk4, Grpel2, Grsf1, Grtp1, Grwd1, Gse1, Gsk3a, Gskip, Gspt1, Gsta3, Gsta5, Gstcd, Gstm7, Gsto2, Gstp1, Gstz1,
Gtf2a1, Gtf2a2, Gtf2b, Gtf2e2, Gtf2f1, Gtf2f2, Gtf2h1, Gtf2h2, Gtf2h3, Gtf2h4, Gtf2i, Gtf2ird1, Gtf2ird2, Gtf3a, Gtf3c1, Gtf3c3, Gtf3c4, Gtf3c5, Gtf3c6, Gtpbp1, Gtpbp3, Gtpbp4, Gtpbp6, Gtpbp8, Gtse1,
Gucd1, Guf1, Gusb, H13, H1f1, H1f3, H2-K1, H2ac11, H2ac13, H2ac18, H2ac22, H2ac23, H2ac4, H2ac6, H2ac7, H2ac8, H2az1, H2bc18, H2bc22, H2bc4, H3-3a, H3c1, H3c2, H4c1, H60b,
Habp4, Hacd1, Hacd2, Hacd3, Hace1, Hadha, Hadhb, Hagh, Hapln2, Harbi1, Hars1, Hars2, Hat1, Haus1, Haus2, Haus4, Haus6, Havcr2, Hbegf, Hbp1, Hcar2, Hccs, Hcfc1, Hcfc1r1, Hcfc2,
Hdac10, Hdac4, Hdac5, Hdac8, Hddc2, Hddc3, Hdgf, Hdhd2, Heatr5a, Heatr5b, Heatr6, Hebp2, Hectd1, Helq, Helt, Hemk1, Hemk2, Hepacam2, Herc1, Herc2, Herc3, Herc4, Herpud1, Herpud2, Hes1,
Hexd, Hexim1, Hexim2, Hgfac, Hgh1, Hgs, Hhla1, Hibadh, Hibch, Hic1, Hif1a, Hif1an, Hikeshi, Hilpda, Hinfp, Hint3, Hipk1, Hipk2, Hira, Hirip3, Hist1h2ap, Hivep2, Hjurp, Hk2, Hlcs,
Hltf, Hmbox1, Hmcn2, Hmg20a, Hmga2, Hmgb1, Hmgb2, Hmgcll1, Hmgcr, Hmgxb3, Hmgxb4, Hmox1, Hmox2, Hnrnpa0, Hnrnpa2b1, Hnrnpa3, Hnrnpab, Hnrnpc, Hnrnpd, Hnrnpdl, Hnrnpf, Hnrnph1, Hnrnph2, Hnrnph3, Hnrnpk,
Hnrnpll, Hnrnpu, Hnrnpul1, Hnrnpul2, Homer1, Hook3, Hopx, Hoxa11, Hoxa7, Hoxd8, Hp1bp3, Hpf1, Hps1, Hps3, Hps4, Hps5, Hps6, Hras, Hrct1, Hrh1, Hrob, Hs2st1, Hs3st1, Hs6st1, Hs6st2,
Hscb, Hsd17b12, Hsd17b8, Hsdl2, Hsf1, Hsf2, Hsf2bp, Hsp90aa1, Hsp90ab1, Hspa13, Hspa1a, Hspa1b, Hspa1l, Hspa4, Hspa4l, Hspa5, Hspa8, Hspb1, Hspbap1, Hspbp1, Hspd1, Hspe1, Hspg2, Hsph1, Htra1,
Htra2, Hus1, Huwe1, Hyal1, Hyal2, Hyal3, Hycc2, Hypk, Iars1, Iba57, Icam1, Ice1, Icmt, Idh1, Idh3b, Idh3g, Ids, Idua, Ier2, Ier3, Ier3ip1, Ier5l, Iffo2, Ifi204, Ifitm3,
Ifnar1, Ifngr2, Ifrd1, Ift172, Ift25, Ift27, Ift38, Ift43, Ift46, Ift52, Ift54, Ift56, Ift70a1, Ift70b, Ift74, Ift81, Ift88, Iftap, Igbp1, Igf2bp2, Igfbp3, Ighmbp2, Igsf3, Igsf9, Igsf9b,
Ikbip, Ikbkb, Ikbke, Ikzf2, Ikzf5, Il13ra2, Il17d, Il17ra, Il17rb, Il17rc, Il17re, Il18rap, Il1r1, Il1rap, Il20rb, Il22ra1, Il23a, Il36a, Il4i1, Il6, Il6ra, Il6st, Ilf2, Ilk, Ilkap,
Ilrun, Immp2l, Immt, Imp4, Impa1, Impa2, Impdh1, Impdh2, Inafm2, Inava, Ing1, Ing2, Ing4, Ing5, Inhca, Inip, Ino80b, Ino80c, Ino80d, Ino80e, Inpp1, Inpp4a, Inpp5b, Inpp5e, Inpp5f,
Insig1, Insr, Insyn1, Ints1, Ints10, Ints12, Ints14, Ints2, Ints4, Ints5, Ints6, Ints7, Ints8, Ints9, Invs, Ip6k1, Ipo11, Ipo4, Ipo5, Ipo7, Ipo8, Ipo9, Ipp, Ippk, Iqank1,
Iqce, Iqch, Iqck, Iqgap1, Iqsec1, Irak2, Ireb2, Irf2, Irf2bp1, Irf2bp2, Irf2bpl, Irf3, Irf6, Irf9, Irs1, Irx2, Irx5, Iscu, Isg20l2, Ist1, Isy1, Itfg2, Itga3, Itgav, Itgb1,
Itgb1bp1, Itgb3bp, Itgb4, Itm2b, Itm2c, Itpa, Itpk1, Itpkb, Itpr1, Itpr3, Itprid2, Itprip, Itpripl2, Itsn2, Ivl, Jade1, Jade3, Jag1, Jagn1, Jak3, Jarid2, Jdp2, Jmjd1c, Jmjd4, Jmjd6,
Jmjd7, Jmy, Josd2, Jph3, Jpt1, Junb, Jup, Kalrn, Kansl1, Kansl1l, Kansl3, Kars1, Kat14, Kat2a, Kat2b, Kat5, Kat6a, Kat7, Kat8, Katna1, Katnal1, Katnip, Kazald1, Kbtbd2, Kbtbd3,
Kbtbd4, Kbtbd6, Kbtbd7, Kcmf1, Kcnab1, Kcnb2, Kcnh1, Kcnk2, Kcnn4, Kctd10, Kctd13, Kctd15, Kctd18, Kctd2, Kctd20, Kctd4, Kctd5, Kctd6, Kctd7, Kctd9, Kdf1, Kdm1a, Kdm2b, Kdm3a, Kdm3b,
Kdm4d, Kdm5a, Kdm5b, Kdm5c, Kdsr, Keap1, Khdc4, Khk, Khsrp, Kiaa0100, Kiaa0895, Kiaa1522, Kif11, Kif13b, Kif15, Kif16b, Kif17, Kif18b, Kif1b, Kif20a, Kif20b, Kif22, Kif23, Kif24, Kif26b,
Kif2a, Kif2c, Kif3a, Kif3b, Kif5b, Kif9, Kifc1, Kifc5b, Kin, Kiss1r, Kiz, Klc1, Klc2, Klf10, Klf2, Klf3, Klf4, Klf5, Klf7, Klf9, Klhdc1, Klhdc2, Klhdc3, Klhdc4, Klhdc8b,
Klhl1, Klhl12, Klhl17, Klhl18, Klhl20, Klhl22, Klhl25, Klhl26, Klhl28, Klhl32, Klhl36, Klhl42, Klhl7, Klhl8, Klhl9, Klk9, Klra2, Klra5, Klrg2, Kmt2a, Kmt2d, Knl1, Knop1, Knstrn, Kntc1,
Kpna1, Kpna2, Kpna4, Kptn, Kras, Krcc1, Krit1, Krr1, Krt13, Krt16, Krt33a, Krt5, Krt6a, Krt86, Krtap2-20, Krtap4-25, Krtap5-4, Ksr1, Kti12, Ktn1, Kxd1, L2hgdh, L3mbtl2, L3mbtl3, Lacc1,
Lactb2, Lad1, Lama3, Lama5, Lamb3, Lamc1, Lamc2, Lamc3, Lamp1, Lamtor1, Lamtor2, Lamtor3, Lamtor4, Lamtor5, Lancl2, Laptm4a, Large1, Large2, Larp1b, Larp4, Larp4b, Larp7, Lars1, Lars2, Las1l,
Lasp1, Lats1, Lats2, Lbhd1, Lbr, Lce1b, Lcn2, Lcor, Ldah, Ldb1, Ldlrad3, Ldlrap1, Lect2, Lekr1, Lemd1, Lemd2, Lemd3, Leng8, Leo1, Letmd1, Lfng, Lgals7, Lgals8, Lgalsl, Lhfpl2,
Lias, Lif, Lig1, Lig4, Limd1, Limk2, Lims1, Lin54, Lin7c, Lin9, Lins1, Lipe, Litaf, Llgl1, Llph, Lman1, Lmbr1, Lmbrd1, Lmnb1, Lmo4, Lmo7, Lmtk2, Lnpep, Lonp2, Loxl3,
Lpcat3, Lpcat4, Lpgat1, Lpin2, Lpp, Lratd1, Lratd2, Lrch3, Lrch4, Lrif1, Lrig1, Lrig2, Lrig3, Lrp1, Lrp10, Lrp11, Lrp12, Lrp6, Lrpprc, Lrrc1, Lrrc10b, Lrrc14, Lrrc20, Lrrc24, Lrrc27,
Lrrc28, Lrrc40, Lrrc41, Lrrc42, Lrrc46, Lrrc47, Lrrc49, Lrrc56, Lrrc57, Lrrc58, Lrrc59, Lrrc61, Lrrc8a, Lrrc8b, Lrrc8d, Lrrfip2, Lrriq3, Lrrk1, Lrsam1, Lrwd1, Lsg1, Lsm14a, Lsm14b, Lsm2, Lsm3,
Lsm4, Lsm5, Lsm7, Lsp1, Lsr, Lta4h, Ltbp1, Ltbp2, Ltbr, Ltn1, LTO1, Ltv1, Luc7l, Luc7l2, Lurap1l, Ly6a, Ly6e, Ly6g2, Ly6g6c, Lyar, Lyn, Lypd3, Lypla1, Lypla2, Lyrm1,
Lyrm2, Lyrm9, Lyset, Lysmd1, Lysmd2, Lysmd4, Lyst, Lzic, Lztfl1, Lztr1, Lzts3, M1ap, M6pr, Macf1, Macir, Macroh2a1, Mad1l1, Mad2l1, Maea, Maf, Mafa, Maff, Mafk, Magi1, Magi3,
Magoh, Magohb, Maip1, Mak16, Malsu1, Malt1, Mamdc4, Maml1, Maml3, Man1a2, Man1b1, Man2b1, Man2b2, Man2c1, Manba, Manbal, Manea, Manf, Map1a, Map1lc3b, Map2, Map2k2, Map2k3, Map2k4, Map2k7,
Map3k10, Map3k11, Map3k15, Map3k20, Map3k4, Map3k5, Map3k7, Map4k1, Map4k2, Map4k5, Map6, Map7d1, Mapk14, Mapk1ip1l, Mapk3, Mapk6, Mapk8, Mapk8ip3, Mapk9, Mapkap1, Mapkapk5, Mapkbp1, Mapre1, Mapre3, Mapt,
Marchf11, Marchf5, Marchf6, Marchf7, Marchf8, Mark2, Mark3, Mars1, Marveld2, Maskbp3, Mast2, Mast3, Mast4, Mastl, Mat2a, Mau2, Mavs, Max, Mbd5, Mbd6, Mbip, Mbnl3, Mboat1, Mbp, Mbtps2,
Mcat, Mccc1, Mcee, Mcfd2, Mcl1, Mcm3ap, Mcm7, Mcm8, Mcoln1, Mcrip1, Mcrip2, Mcrs1, Mctp1, Mcts1, Mcts2, Mcu, Mdc1, Mdfic, Mdh1b, Mdh2, Mdm2, Mdm4, Mdn1, Mdp1, Me2,
Mea1, Meaf6, Meak7, Mecom, Med1, Med10, Med12, Med13, Med14, Med15, Med16, Med17, Med18, Med20, Med24, Med25, Med27, Med28, Med29, Med30, Med31, Med4, Med6, Med7, Med8,
Mef2a, Megf6, Megf8, Megf9, Mei4, Meis1, Meis2, Melk, Memo1, Men1, Mesd, Met, Metap1, Metap2, Metrn, Metrnl, Mettl1, Mettl14, Mettl15, Mettl17, Mettl18, Mettl2, Mettl22, Mettl23, Mettl25,
Mettl25b, Mettl26, Mettl28, Mettl3, Mettl5, Mettl6, Mettl9, Mex3a, Mex3b, Mex3c, Mex3d, Mfap1a, Mfap1b, Mfap3, Mfap3l, Mff, Mfhas1, Mfn1, Mfn2, Mfsd1, Mfsd8, Mga, Mgat1, Mgat2, Mgme1,
Mgrn1, Mgst2, Mgst3, Mia2, Mib1, Mical2, Micall2, Micos10, Micu2, Mid2, Mideas, Mien1, Mier1, Mier2, Mier3, Mif, Miip, Milr1, Mims1, Mindy1, Mindy2, Mindy3, Mipep, Mis12, Mis18a,
Mis18bp1, Misp3, Mix23, Mkks, Mkln1, Mknk2, Mkrn1, Mkrn2, Mkrn2os, Mkrn3, Mkx, Mlana, Mlec, Mlf2, Mlh1, Mllt10, Mllt11, Mlph, Mlst8, Mlx, Mlxip, Mlycd, Mmaa, Mmab, Mmachc,
Mmadhc, Mmp10, Mmp13, Mmp15, Mmp1a, Mmp24, Mmp9, Mms19, Mms22l, Mmut, Mnat1, Mnd1, Moap1, Mob1a, Mob1b, Mob2, Mob3c, Mob4, Mocs2, Mocs3, Mogat1, Mogs, Mon1b, Morc2a, Morc3,
Morf4l2, Morn1, Morn2, Mosmo, Mpc1, Mpc2, Mpdu1, Mpg, Mphosph10, Mphosph8, Mplkip, Mpp1, Mpv17, Mpv17l, Mpzl1, Mrfap1, Mrgpre, Mroh2a, Mroh5, Mroh8, Mrpl1, Mrpl10, Mrpl11, Mrpl12, Mrpl13,
Mrpl14, Mrpl16, Mrpl18, Mrpl19, Mrpl20, Mrpl21, Mrpl22, Mrpl24, Mrpl27, Mrpl28, Mrpl3, Mrpl32, Mrpl33, Mrpl34, Mrpl35, Mrpl36, Mrpl37, Mrpl38, Mrpl39, Mrpl4, Mrpl40, Mrpl42, Mrpl43, Mrpl44, Mrpl45
